Organism: Schizosaccharomyces pombe
Source: Gene Ontology annotations
Aspect: molecular function
Evidence codes: IBA biological aspect of ancestor

Genes annotated directly (1):
- zpr1 (EF-1 alpha-binding zinc finger protein Zpr1): enables, IBA

GO term: translation elongation factor binding
Binding to a translation elongation factor, any polypeptide factor involved in the peptide elongation in ribosome-mediated translation.
Identifier: GO:0061770
Parent terms: is a protein binding
